Disease: childhood electroclinical syndrome
Species: Mus musculus
Database: Rat Genome Database disease ontology annotations
Description: An electroclinical syndrome with onset in childhood between one and 12 years of age.
Identifier: DOID:0050704
Parent terms: is a absence epilepsy
Child terms with annotated genes: Lennox-Gastaut syndrome (12); childhood absence epilepsy (20); Landau-Kleffner syndrome (2); benign epilepsy with centrotemporal spikes (12)
Evidence codes: IAGP association of genotype and phenotype

Genes annotated directly (1):
- Cacna1a (calcium channel, voltage-dependent, P/Q type, alpha 1A subunit): IAGP from MouseDO

Further genes annotated to more specific terms (40):
Mmp9, Gabrg2, Sptan1, Slc2a1, Reln, Lgi4, Kcnq3, Grin2a, Kcnk9, Hcn1, Cacna2d2, Kcnq2, Zeb2, Gatm, Jrk, Cntnap2, Dgkd, Grin2b, Glud1, Tbc1d24, Rars2, Scn1b, Hspa8, Htr7, Chd2,
Scn2a, Gabra1, Dnm1, Scn1a, Efhc1, Pcdh19, Gabrb3, Srpx2, Gabra6, Cacng3, Cacng2, Grik1, Prickle1, Ccnd2, Cacna1h
